Organism: Homo sapiens
Source: Gene Ontology annotations
Aspect: molecular function
Evidence codes: EXP inferred from experiment; IBA biological aspect of ancestor; IDA direct assay; IEA electronic annotation; IMP mutant phenotype; IPI physical interaction; ISS sequence or structural similarity; TAS traceable author statement

Genes annotated directly (19):
- C1R (complement C1r): enables, EXP PMID:20178990
- CALM1 (calmodulin 1): enables, IDA (part of regulation of long-term synaptic depression; has input IQSEC2; directly negatively regulates guanyl-nucleotide exchange factor activity) PMID:37787765
- CD69 (CD69 molecule): enables, IDA (part of negative regulation of T cell migration; occurs in plasma membrane; has input S1PR1; directly negatively regulates sphingosine-1-phosphate receptor activity) PMID:37039481
- EPN1 (epsin 1): enables, EXP PMID:11161217; IPI with ChEBI:18348 PMID:11161217
- ERFE (erythroferrone): enables, IDA (part of negative regulation of BMP signaling pathway; has input BMP6; directly negatively regulates cytokine activity) PMID:31800957
- GOPC (golgi associated PDZ and coiled-coil motif containing): enables, IMP (has input CFTR; occurs in cytosol) PMID:11707463
- HSPBP1 (HSPA (Hsp70) binding protein 1): enables, IDA (has input PGLYRP1; has input HSPA9; directly negatively regulates Hsp70 protein binding) PMID:21247889
- NFKBIA (NFKB inhibitor alpha): enables, IDA (part of toll-like receptor 4 signaling pathway; part of negative regulation of non-canonical NF-kappaB signal transduction; has input RELA; directly negatively regulates DNA-binding transcription factor activity) PMID:7479976
- NOSIP (nitric oxide synthase interacting protein): enables, EXP PMID:11149895; IPI with UniProtKB:P29476 (has input UniProtKB:P29476) PMID:15548660; TAS; IEA
- PRDX4 (peroxiredoxin 4): enables, IDA PMID:21916849
- SQSTM1 (sequestosome 1): enables, IDA (part of negative regulation of toll-like receptor 4 signaling pathway; occurs in cytoplasm; has input ECSIT) PMID:31281713
- TCN1 (transcobalamin 1): enables, EXP PMID:23846701; EXP PMID:27411955
- TRIM15 (tripartite motif containing 15): enables, IDA (part of negative regulation of non-canonical NF-kappaB signal transduction; occurs in nucleus; has input TRIM8; directly negatively regulates ubiquitin protein ligase activity) PMID:34871740
- TSSC4 (tumor suppressing subtransferable candidate 4): enables, IDA (has input SNRNP200; directly negatively regulates RNA helicase activity) PMID:35188580; IBA
- TTR (transthyretin): enables, TAS; IEA
- USP9X (ubiquitin specific peptidase 9 X-linked): enables, IDA (part of cilium assembly; occurs in cytoplasm; has input MARCHF7; directly negatively regulates ubiquitin protein ligase activity) PMID:25552655
- WDR44 (WD repeat domain 44): enables, IMP (has input RAB11A) PMID:31204173; IBA
- XAF1 (XIAP associated factor 1): enables, IDA (part of negative regulation of type I interferon production; occurs in cytoplasm; has input XIAP; directly negatively regulates ubiquitin protein ligase activity) PMID:36394357
- YTHDC1 (YTH N6-methyladenosine RNA binding protein C1): enables, ISS (part of brown fat cell differentiation; has input PPARG)

Further genes annotated to more specific terms (94):
ACKR2, ACKR5, ADARB2, ARR3, BRAP, CASQ1, CASQ2, CASTOR1, CAV1, CD46, CD59, CDKN1A, CER1, CLU, CTLA4, CTNND1, DAND5, DBN1, DDX56, DZIP1, FLNA, FRMD1, FRMD6, FSTL4, FTH1,
GABARAP, GREM1, GREM2, HPSE2, HRC, HSPA5, IFIT1, IMPACT, INHA, INHBA, INSIG1, INSIG2, KIFBP, LAPTM5, LCN2, LRRC15, LTBP1, MDFI, MGRN1, MHRT, MYT1L, NAGLU, NBL1, NCK1, NFKB1,
NFKBIE, NORAD, NPR3, PDCD5, PLIN1, PMEPA1, PXN, RBCK1, S100A7, SAG, SDCBP, SEC14L1, SESN2, SFN, SLC39A4, SMAD6, SMO, SNCA, SPI1, SRI, STAT3, STK11IP, SUFU, TARBP2, TMC8,
TMSB10, TMSB15A, TMSB15B, TMSB4X, TMSB4Y, TNFRSF10C, TNFRSF10D, TNFRSF6B, TREM1, TTC36, UPF3A, VOPP1, YWHAB, YWHAE, YWHAG, YWHAZ, ZAR1, ZNFX1, ZNRD2

GO term: molecular sequestering activity
Binding to a specific molecule to prevent it from interacting with other partners or to inhibit its localization to the area of the cell or complex where it is active.
Identifier: GO:0140313
Parent terms: is a molecular_function
Child terms with annotated genes: protein sequestering activity (76); receptor decoy activity (8); metal ion sequestering activity (9); RNA sequestering activity (4)
